# eosinophil migration

Organism: Homo sapiens
Source: Harmonizome dataset GO Biological Process Annotations 2025
Set type: biological process
Association: gene-biological process associations from curated gene annotations
Measurement: association by literature curation

The movement of an eosinophil within or between different tissues and organs of the body. (Gene Ontology, GO_0072677)

Genes (20):
CCL1, CCL11, CCL13, CCL16, CCL19, CCL2, CCL21, CCL22, CCL24, CCL25, CCL26, CCL3, CCL4, CCL4L1, CCL5, CCL7, CCL8, CX3CL1, LGALS3, SCG2

Link: http://amigo.geneontology.org/amigo/term/GO:0072677
